Organism: Mus musculus
Source: Alliance of Genome Resources disease annotations
Evidence codes: IEA electronic annotation

Associated genes (1):
- Ddx59 (DEAD box helicase 59): implicated via orthology, IEA based on DDX59 (Hsa)

Disease: orofaciodigital syndrome V
An orofaciodigital syndrome that is characterized by postaxial polydactyly and median cleft of the upper lip and has material basis in homozygous mutation in the DDX59 gene on chromosome 1q32.
Identifier: DOID:0060375
Synonyms: DDX59-RELATED CONDITION; OFD5; OFDS V; oral-facial-digital syndrome 5; oral-facial-digital syndrome, type V; orofaciodigital syndrome 5
Parent terms: is a autosomal recessive disease; is a orofaciodigital syndrome
